microRNA set: positive regulation of Wnt-mediated midbrain dopaminergic neuron differentiation (GO:1905426)
Species: Homo sapiens
Database: miEAA, GO Annotations indirect mature

microRNAs (95):
- hsa-miR-6745
- hsa-miR-4435
- hsa-miR-5680
- hsa-miR-3907
- hsa-miR-939-3p
- hsa-miR-1976
- hsa-miR-619-5p
- hsa-miR-362-3p
- hsa-miR-887-5p
- hsa-miR-4644
- hsa-miR-197-3p
- hsa-miR-602
- hsa-miR-15a-5p
- hsa-miR-4306
- hsa-miR-195-5p
- hsa-miR-1343-3p
- hsa-miR-6852-5p
- hsa-miR-6731-5p
- hsa-miR-646
- hsa-miR-4755-3p
- hsa-miR-5192
- hsa-miR-4716-5p
- hsa-miR-6778-3p
- hsa-miR-185-5p
- hsa-miR-6772-3p
- hsa-miR-6788-5p
- hsa-miR-96-5p
- hsa-miR-3689a-3p
- hsa-miR-590-3p
- hsa-miR-149-5p
- hsa-miR-6838-5p
- hsa-miR-4701-5p
- hsa-miR-1273h-5p
- hsa-miR-363-5p
- hsa-miR-212-5p
- hsa-miR-548s
- hsa-miR-4483
- hsa-miR-6814-5p
- hsa-miR-4448
- hsa-miR-4530
- hsa-miR-497-5p
- hsa-miR-6506-5p
- hsa-miR-6748-5p
- hsa-miR-4506
- hsa-miR-30b-3p
- hsa-miR-6783-3p
- hsa-miR-6880-5p
- hsa-miR-424-5p
- hsa-miR-1271-5p
- hsa-miR-593-5p
- hsa-miR-6839-3p
- hsa-miR-6742-3p
- hsa-miR-4722-3p
- hsa-miR-6766-5p
- hsa-miR-5089-5p
- hsa-miR-6765-3p
- hsa-miR-4279
- hsa-miR-3689c
- hsa-let-7b-5p
- hsa-miR-30c-5p
- hsa-miR-150-5p
- hsa-miR-498-5p
- hsa-miR-4781-3p
- hsa-miR-8085
- hsa-miR-23b-5p
- hsa-miR-23a-5p
- hsa-miR-1293
- hsa-miR-588
- hsa-miR-329-3p
- hsa-miR-634
- hsa-miR-3622a-3p
- hsa-miR-16-5p
- hsa-miR-30c-1-3p
- hsa-miR-6727-3p
- hsa-miR-8485
- hsa-miR-4519
- hsa-miR-210-3p
- hsa-miR-1207-3p
- hsa-miR-6780a-5p
- hsa-miR-15b-5p
- hsa-miR-411-5p
- hsa-miR-3187-3p
- hsa-miR-629-5p
- hsa-miR-30c-2-3p
- hsa-miR-3622b-3p
- hsa-miR-3689b-3p
- hsa-miR-183-5p
- hsa-miR-194-3p
- hsa-miR-6756-5p
- hsa-miR-6504-3p
- hsa-miR-6878-5p
- hsa-miR-4268
- hsa-miR-6747-3p
- hsa-miR-3189-3p
- hsa-miR-6779-5p
